# allyl sulfide

Organism: Homo sapiens
Source: Harmonizome dataset CTD Gene-Chemical Interactions
Set type: chemical
Association: gene-chemical associations by manual literature curation
Measurement: association by literature curation

Genes (56):
- ABCC2 (ATP binding cassette subfamily C member 2)
- ABCC3 (ATP binding cassette subfamily C member 3)
- ACTA2 (actin alpha 2, smooth muscle)
- AQP4 (aquaporin 4)
- BAX (BCL2 associated X, apoptosis regulator)
- BCL2 (BCL2 apoptosis regulator)
- BIRC3 (baculoviral IAP repeat containing 3)
- BIRC5 (baculoviral IAP repeat containing 5)
- CASP3 (caspase 3)
- CASP4 (caspase 4)
- CASP9 (caspase 9)
- CAST (calpastatin)
- CCN2 (cellular communication network factor 2)
- CCNB1 (cyclin B1)
- CDC25C (cell division cycle 25C)
- CHEK1 (checkpoint kinase 1)
- CP (ceruloplasmin)
- CYP1A1 (cytochrome P450 family 1 subfamily A member 1)
- CYP1A2 (cytochrome P450 family 1 subfamily A member 2)
- CYP2A6 (cytochrome P450 family 2 subfamily A member 6)
- CYP2E1 (cytochrome P450 family 2 subfamily E member 1)
- DIABLO (diablo IAP-binding mitochondrial protein)
- EPHX1 (epoxide hydrolase 1)
- F2RL1 (F2R like trypsin receptor 1)
- FAS (Fas cell surface death receptor)
- FASN (fatty acid synthase)
- G6PD (glucose-6-phosphate dehydrogenase)
- GPT (glutamic--pyruvic transaminase)
- GRB2 (growth factor receptor bound protein 2)
- GSR (glutathione-disulfide reductase)
- GSTA3 (glutathione S-transferase alpha 3)
- GSTA5 (glutathione S-transferase alpha 5)
- GSTM1 (glutathione S-transferase mu 1)
- GSTP1 (glutathione S-transferase pi 1)
- IL4 (interleukin 4)
- IL6 (interleukin 6)
- MAP2K7 (mitogen-activated protein kinase kinase 7)
- MAP3K3 (mitogen-activated protein kinase kinase kinase 3)
- MAPK1 (mitogen-activated protein kinase 1)
- MAPK3 (mitogen-activated protein kinase 3)
- MAPK8 (mitogen-activated protein kinase 8)
- MMP2 (matrix metallopeptidase 2)
- MMP7 (matrix metallopeptidase 7)
- MMP9 (matrix metallopeptidase 9)
- NFE2L2 (NFE2 like bZIP transcription factor 2)
- NOS2 (nitric oxide synthase 2)
- NR1I3 (nuclear receptor subfamily 1 group I member 3)
- ODC1 (ornithine decarboxylase 1)
- PPARA (peroxisome proliferator activated receptor alpha)
- PTGS2 (prostaglandin-endoperoxide synthase 2)
- SERPINH1 (serpin family H member 1)
- SORD (sorbitol dehydrogenase)
- SREBF1 (sterol regulatory element binding transcription factor 1)
- TXNRD1 (thioredoxin reductase 1)
- UGT1A6 (UDP glucuronosyltransferase family 1 member A6)
- XIAP (X-linked inhibitor of apoptosis)

Link: http://ctdbase.org/detail.go?type=chem&acc=C038491
